GO term: bubble DNA binding
Species: Bos taurus
Database: Gene Ontology annotations
Description: Binding to DNA segment that contains a bubble. A bubble occurs when DNA contains a region of unpaired, single-stranded DNA flanked on both sides by regions of paired, double-stranded DNA.
Identifier: GO:0000405
Parent terms: is a DNA secondary structure binding
Aspect: molecular function
Evidence codes: IEA electronic annotation; ISS sequence or structural similarity

Genes annotated directly (2):
- HMGB1 (high mobility group box 1): enables, ISS
- NEIL3 (nei like DNA glycosylase 3): enables, ISS

Genes annotated directly: enables, IEA (4):
- RECQL4 (RecQ like helicase 4)
- ABL1 (ABL proto-oncogene 1, non-receptor tyrosine kinase)
- BLM (BLM RecQ like helicase)
- WRN (WRN RecQ like helicase)
